hydrolase activity acting on carbon-nitrogen (but not peptide) bonds in linear amides
Mus musculus, miEAA, miRPathDB GO Molecular function mature

microRNAs (1):
- mmu-miR-2861
